abnormal spinal cord dorsal horn morphology
Mus musculus (genes given as human orthologs), Harmonizome dataset MPO Gene-Phenotype Associations

any structural anomaly of the pronounced, dorsolaterally oriented ridge of grey matter in each lateral half of the spinal cord (Mammalian Phenotype Ontology, MP_0006282)

Link: http://www.informatics.jax.org/searches/Phat.cgi?id=MP:0006282
Set type: phenotype
Association: gene-phenotype associations from phenotyping studies of knockout mice
Measurement: association by various assays depending on phenotype

Genes (8):
- CNTN2 (contactin 2)
- FRZB (frizzled related protein)
- HOXB8 (homeobox B8)
- L1CAM (L1 cell adhesion molecule)
- LBX1 (ladybird homeobox 1)
- PTF1A (pancreas associated transcription factor 1a)
- RUNX3 (RUNX family transcription factor 3)
- ZIC2 (Zic family zinc finger 2)
